Organism: Xenopus tropicalis
Source: Alliance of Genome Resources disease annotations
Evidence codes: IEA electronic annotation

Associated genes (16):
- arhgap6 (Rho GTPase activating protein 6): implicated via orthology, IEA based on rga-6 (Cel)
- kcne1 (potassium channel, voltage gated subfamily E regulatory beta subunit 1): implicated via orthology, IEA based on KCNE1 (Hsa)
- kcnq3 (potassium voltage-gated channel subfamily Q member 3): implicated via orthology, IEA based on KCNQ (Dme), kqt-1 (Cel)
- kcnq2 (potassium channel, voltage gated KQT-like subfamily Q, member 2): implicated via orthology, IEA based on KCNQ (Dme), kqt-1 (Cel)
- kcnq5 (potassium channel, voltage gated KQT-like subfamily Q, member 5): implicated via orthology, IEA based on KCNQ (Dme), kqt-1 (Cel)
- LOC100492908 (potassium voltage-gated channel subfamily KQT member 1): implicated via orthology, IEA based on kqt-3 (Cel)
- ank2 (ankyrin 2, neuronal): implicated via orthology, IEA based on ANK2 (Hsa)
- kcne2 (potassium channel, voltage gated subfamily E regulatory beta subunit 2): implicated via orthology, IEA based on KCNE2 (Hsa)
- kcnh2 (potassium channel, voltage gated eag related subfamily H, member 2): implicated via orthology, IEA based on KCNH2 (Hsa), unc-103 (Cel)
- snta1 (syntrophin, alpha 1): implicated via orthology, IEA based on SNTA1 (Hsa)
- scn5a (sodium channel, voltage gated, type V alpha subunit): implicated via orthology, IEA based on SCN5A (Hsa)
- kcnq4 (potassium channel, voltage gated KQT-like subfamily Q, member 4): implicated via orthology, IEA based on KCNQ (Dme), kqt-1 (Cel)
- arhgap36 (Rho GTPase activating protein 36): implicated via orthology, IEA based on rga-6 (Cel)
- kcnq1 (potassium channel, voltage gated KQT-like subfamily Q, member 1): implicated via orthology, IEA based on KCNQ1 (Hsa); IEA based on KCNQ1 (Hsa), Kcnq1 (Rno), kqt-3 (Cel)
- kcnh7 (potassium voltage-gated channel subfamily H member 7): implicated via orthology, IEA based on unc-103 (Cel)
- kcnh6 (potassium channel, voltage gated eag related subfamily H, member 6): implicated via orthology, IEA based on kcnh6a (Dre), unc-103 (Cel)

Further genes annotated to more specific terms (12):
- kcnj2 (potassium inwardly rectifying channel subfamily J member 2)
- akap9 (A-kinase anchoring protein 9)
- scn4b (sodium voltage-gated channel beta subunit 4)
- cacna1c (calcium channel, voltage-dependent, L type, alpha 1C subunit)
- calm1 (calmodulin 1 (phosphorylase kinase, delta))
- alg10 (ALG10, alpha-1,2-glucosyltransferase)
- cav3 (caveolin 3, gene 1)
- cacna1f (calcium channel, voltage-dependent, L type, alpha 1F subunit)
- calm2 (calmodulin 2 (phosphorylase kinase, delta))
- cacna1s (calcium channel, voltage-dependent, L type, alpha 1S subunit)
- cav3.2 (caveolin 3, gene 2)
- kcnj5 (potassium inwardly rectifying channel subfamily J member 5)

Disease: long QT syndrome
An autosomal genetic disease that is characterized by delayed repolarization of the heart following a heartbeat increases the risk of episodes of torsade de pointes (TDP, a form of irregular heartbeat that originates from the ventricles).
Identifier: DOID:2843
Synonyms: long Q-T syndrome; LQT; PROLONGED QT INTERVAL
Parent terms: is a intrinsic cardiomyopathy; is a congenital heart disease; is a syndrome; is a Cardiac Arrhythmias
Child terms with annotated genes: Andersen-Tawil syndrome (1); Timothy syndrome (3); long QT syndrome 16 (2); long QT syndrome 1 (1); long QT syndrome 2 (3); long QT syndrome 3 (1); long QT syndrome 5 (1); long QT syndrome 6 (1); long QT syndrome 8 (1); long QT syndrome 9 (2); long QT syndrome 10 (1); long QT syndrome 11 (1); long QT syndrome 12 (1); long QT syndrome 13 (1); long QT syndrome 14 (2); long QT syndrome 15 (2); Jervell-Lange Nielsen syndrome (3)
